15459216-TableA2d
Homo sapiens, Enrichr library GeneSigDB

Study: PMID:15459216
Set type: gene signatures transcribed from tables of published papers
Resource: https://pubmed.ncbi.nlm.nih.gov/22110038/

Genes (20):
- ALOX5 (arachidonate 5-lipoxygenase)
- ARL4AP1 (ARF like GTPase 4A pseudogene 1)
- BCL7A (BAF chromatin remodeling complex subunit BCL7A)
- DUSP8 (dual specificity phosphatase 8)
- EFNA2 (ephrin A2)
- EPB41L2 (erythrocyte membrane protein band 4.1 like 2)
- ID4 (inhibitor of DNA binding 4)
- ITGB5 (integrin subunit beta 5)
- KLF4 (KLF transcription factor 4)
- LDLR (low density lipoprotein receptor)
- NT5E (5'-nucleotidase ecto)
- PNMA2 (PNMA family member 2)
- RB1 (RB transcriptional corepressor 1)
- SSBP2 (single stranded DNA binding protein 2)
- TPM2 (tropomyosin 2)
- TRIM13 (tripartite motif containing 13)
- TRIM16L (tripartite motif containing 16 like (pseudogene))
- TUBB3 (tubulin beta 3 class III)
- U6
- ZNF804A (zinc finger protein 804A)
